Organism: Homo sapiens
Source: Harmonizome dataset COSMIC Cell Line Gene Mutation Profiles
Set type: cell line
Association: gene-cell line associations by mutation of gene in cell line
Measurement: gene mutation by data aggregation

Genes (425):
RARS1, ISM2, DPY19L1, UTRN, GBP7, HSPA6, ACLY, STARD8, SDC3, DENND1C, ASH1L, RNF17, TP63, USP13, RAPGEFL1, AHDC1, PROX2, RBM19, ASIC2, KIAA1191, LOXL4, CLMP, CLCA1, KRAS, FAM47C,
ABCB11, PREX2, ZNF487, MADD, MCMDC2, CDH1, MCAM, ARFGAP1, CHD9, SPMAP2, NSA2, EPGN, ACR, OR4C3, PKD2L1, VPS41, ZC3H8, NCOR2, FAM186B, CSMD3, NIPBL, RELN, KIF26B, MOXD1, RECQL5,
NETO1, CD1B, STX5, EMC1, ABCG5, ZSCAN2, GOLGA4, FANCM, CFAP58, ETFDH, TRPM4, ZFP42, SYNE3, C5, ZIM2, SLC38A7, SYNE2, PARP12, GLUD2, NBPF9, CYP4X1, MMP2, SPTA1, PSD3, DNAH5,
CYP3A7, MAPK13, MICAL2, STK40, OR4M1, RECQL, ZFP28, TNR, NKTR, NPHS1, KRTAP23-1, ZNF407, PDZD2, UPF2, MINAR1, HTR1F, DEFB119, FNDC1, KIF17, URB2, BCL2L12, ATG4A, SNTG2, NUTM2D, TSPAN8,
MBTPS1, FOXR1, CFHR4, PIBF1, KHK, RAB11B, ZNF423, TRPM2, ZNF587, CCDC38, TXNDC11, NEIL3, STARD13, COL9A1, RCVRN, LOXHD1, IL12RB2, PDE4B, ZNF335, ABCC5, KRT10, AGPAT2, AGTR2, COL5A2, PRDM16,
MYH1, OR2M5, PCDH11X, EP400, HMGN2, STAB2, YLPM1, FBLN2, MYBPC3, PPM1K, UROC1, ZP4, HTR3D, ZNF318, ABHD17A, DSG1, KATNIP, MUC12, TBCK, PITPNM2, TMEM132B, MUC16, CIAO3, CIC, CDH19,
RNF43, KLHL17, BACH2, RAB3A, LIM2, NPHP4, RPAP2, SPSB4, LARGE2, TBCD, ADGRE3, CMYA5, TBC1D9, NSUN5P2, GPR141, RBM26, NRXN1, CDH26, ALOX15, NES, DENND4A, SCN1A, SMYD5, CACNB4, PDPR,
METTL9, B3GLCT, PRAM1, PDIA2, SEMA4D, PLD1, TAOK2, RAB3GAP1, FBXO42, COL20A1, ADGRL4, CEP170, MDGA2, ANO3, CENPO, IQGAP3, OR52A5, KLK2, ELAC1, RXRG, VEGFC, FAT3, LRRCC1, AKAP8L, CCNB3,
OR10A7, ZNF667, EIF4ENIF1, CAPN13, APOB, ITGA6, LYST, KCNK10, ADRA2A, PEG3, DNAH14, IL6ST, GREB1L, NUTM2A, ATR, ADAM22, HPS3, ARFGAP2, FOXC2, SPATA31A6, SYNGR4, MYH11, GANC, SETDB1, ADGRF2P,
ZNF618, ZFYVE9, CLUL1, DNAH11, CLEC4F, GH2, PRKCQ, MAGEA10, ZNF780A, GTF2IRD2B, PTCD2, RIF1, RRH, PROZ, AP1G2, VWA3B, ZNF536, TP53, PPFIA2, RYR3, GPR37, ALPK3, FCGBP, PDZD9, FBXO46,
MUC4, STK11IP, ST3GAL2, ZSCAN25, UNC80, PSMB4, ODAD2, CDH12, DARS1, SLITRK1, ABCA13, HMCN1, DNAH1, CUBN, SYT16, FYB1, DHX33, NBAS, TMEM255B, TBC1D2, FAM135A, OR52E6, UQCRFS1, GUCY1A2, VPS50,
MOV10, CLIP2, NPAS3, AKR7A3, MAGEC1, GTF2IRD2, MARCHF11, WHAMM, CLEC4E, ZIC5, TTC6, NRP1, INTS5, YIPF1, ACD, MPHOSPH10, TFPI, ZNF530, POM121, RSPO4, DNAH8, GAR1, MIA2, BRD8, CHD8,
CD2AP, RPS6KB2, PLIN4, MAST4, NEB, MOB1B, MCF2L2, GAPDH, SAMD1, CTNNA3, ZNF205, PACSIN3, SYNE1, PLEKHS1, RBM25, USP6, RPGR, TAOK3, GRM1, DZIP1L, MYH7B, KCNA3, COL9A3, XIRP2, TMEM171,
TENM1, ATP6V0B, MCF2L, CLCA2, MUC19, UBE3B, HTT, ZSWIM5, ABHD11, ANXA3, SLC12A7, KIAA1328, GRK1, AGPS, AMZ1, GDNF, AP5Z1, HYDIN, ORAI2, INTS1, DSCR4, RASGRP3, IREB2, ZNF268, TRPC4,
MTCL1, SHE, PTPRD, CSN1S1, CNPPD1, COL6A3, BRSK1, PNLIP, NEDD1, CYP27C1, GRIK2, TG, ANKRD62, CGNL1, ALPK2, ATP7A, KIAA0232, NIBAN2, ARMC9, WDR91, LRRC18, NCKAP5, INPP5J, RDH14, WWP2,
OR6C3, ZNF236, ABCC3, ANK2, CTTNBP2NL, SLIT3, STX3, VASH1, NME8, AFF1, HEATR5B, TPR, FADD, TAF1B, MUC2, ZNF516, CMPK2, MAPK8IP1, CWC22, INPPL1, CEP290, BAHD1, IGF2R, CHST6, ESR2,
FITM1, GLI2, ANAPC7, IL12A, SLC6A16, MYOM3, TTN, BTN3A1, SPTBN1, CEACAM5, OR8B2, PTPRB, WASHC5, TH, RPS24, NTN5, SCN9A, LTBP1, VWA5B1, EPHB4, POLN, PRRC2C, SPAG17, GIGYF1, DMXL1

Gene set: NCI-H716
